Organism: Homo sapiens
Source: miEAA, GO Annotations indirect mature

microRNAs (657):
hsa-let-7a-3p, hsa-let-7a-5p, hsa-let-7b-3p, hsa-let-7b-5p, hsa-let-7c-5p, hsa-let-7d-3p, hsa-let-7d-5p, hsa-let-7e-5p, hsa-let-7f-1-3p, hsa-let-7f-2-3p, hsa-let-7f-5p, hsa-let-7g-5p, hsa-let-7i-5p, hsa-miR-1-3p, hsa-miR-100-5p, hsa-miR-101-3p, hsa-miR-103a-3p, hsa-miR-106a-5p, hsa-miR-106b-5p, hsa-miR-107, hsa-miR-10a-3p, hsa-miR-10a-5p, hsa-miR-10b-5p, hsa-miR-1178-3p, hsa-miR-1179,
hsa-miR-1180-3p, hsa-miR-1185-1-3p, hsa-miR-1185-2-3p, hsa-miR-1207-3p, hsa-miR-122-5p, hsa-miR-1224-3p, hsa-miR-1226-5p, hsa-miR-1227-3p, hsa-miR-122b-5p, hsa-miR-1237-5p, hsa-miR-124-3p, hsa-miR-1243, hsa-miR-1244, hsa-miR-1245a, hsa-miR-1247-3p, hsa-miR-1251-3p, hsa-miR-1255a, hsa-miR-1255b-5p, hsa-miR-1256, hsa-miR-1257, hsa-miR-1266-3p, hsa-miR-1268a, hsa-miR-1268b, hsa-miR-1272, hsa-miR-1273h-5p,
hsa-miR-1277-5p, hsa-miR-128-3p, hsa-miR-1294, hsa-miR-1302, hsa-miR-1304-3p, hsa-miR-130a-3p, hsa-miR-130b-3p, hsa-miR-1321, hsa-miR-1322, hsa-miR-1324, hsa-miR-133a-3p, hsa-miR-1343-5p, hsa-miR-135a-3p, hsa-miR-139-5p, hsa-miR-141-5p, hsa-miR-142-5p, hsa-miR-144-3p, hsa-miR-146a-5p, hsa-miR-147a, hsa-miR-149-3p, hsa-miR-149-5p, hsa-miR-150-5p, hsa-miR-155-5p, hsa-miR-15a-5p, hsa-miR-15b-5p,
hsa-miR-16-5p, hsa-miR-17-3p, hsa-miR-17-5p, hsa-miR-181a-5p, hsa-miR-181b-5p, hsa-miR-181c-5p, hsa-miR-181d-5p, hsa-miR-182-3p, hsa-miR-183-5p, hsa-miR-184, hsa-miR-185-3p, hsa-miR-185-5p, hsa-miR-186-3p, hsa-miR-186-5p, hsa-miR-18a-3p, hsa-miR-18a-5p, hsa-miR-18b-5p, hsa-miR-1908-5p, hsa-miR-190a-3p, hsa-miR-1914-3p, hsa-miR-1915-3p, hsa-miR-192-5p, hsa-miR-193b-3p, hsa-miR-195-5p, hsa-miR-196a-5p,
hsa-miR-196b-5p, hsa-miR-199a-5p, hsa-miR-19a-3p, hsa-miR-19b-3p, hsa-miR-200b-3p, hsa-miR-200c-3p, hsa-miR-202-3p, hsa-miR-202-5p, hsa-miR-203a-3p, hsa-miR-203a-5p, hsa-miR-204-5p, hsa-miR-205-3p, hsa-miR-205-5p, hsa-miR-208a-5p, hsa-miR-208b-5p, hsa-miR-20a-5p, hsa-miR-20b-3p, hsa-miR-20b-5p, hsa-miR-21-5p, hsa-miR-211-3p, hsa-miR-2114-5p, hsa-miR-2115-5p, hsa-miR-212-5p, hsa-miR-215-5p, hsa-miR-216a-3p,
hsa-miR-221-3p, hsa-miR-222-3p, hsa-miR-223-5p, hsa-miR-2276-5p, hsa-miR-2392, hsa-miR-2467-5p, hsa-miR-25-3p, hsa-miR-2682-5p, hsa-miR-26b-5p, hsa-miR-27a-3p, hsa-miR-27b-3p, hsa-miR-28-5p, hsa-miR-296-3p, hsa-miR-297, hsa-miR-29b-2-5p, hsa-miR-301a-3p, hsa-miR-301b-3p, hsa-miR-302a-3p, hsa-miR-302b-3p, hsa-miR-302b-5p, hsa-miR-302c-3p, hsa-miR-302d-3p, hsa-miR-302d-5p, hsa-miR-302e, hsa-miR-302f,
hsa-miR-3065-3p, hsa-miR-3074-3p, hsa-miR-30a-5p, hsa-miR-30b-3p, hsa-miR-30b-5p, hsa-miR-30c-1-3p, hsa-miR-30c-2-3p, hsa-miR-30c-5p, hsa-miR-30d-5p, hsa-miR-30e-5p, hsa-miR-31-3p, hsa-miR-31-5p, hsa-miR-3120-3p, hsa-miR-3121-3p, hsa-miR-3122, hsa-miR-3126-5p, hsa-miR-3127-5p, hsa-miR-3135b, hsa-miR-3136-5p, hsa-miR-3144-5p, hsa-miR-3145-5p, hsa-miR-3148, hsa-miR-3151-5p, hsa-miR-3152-3p, hsa-miR-3157-5p,
hsa-miR-3165, hsa-miR-3174, hsa-miR-3175, hsa-miR-3179, hsa-miR-3185, hsa-miR-3186-3p, hsa-miR-3187-3p, hsa-miR-3188, hsa-miR-3191-3p, hsa-miR-32-3p, hsa-miR-32-5p, hsa-miR-3200-5p, hsa-miR-3202, hsa-miR-324-3p, hsa-miR-324-5p, hsa-miR-328-3p, hsa-miR-329-3p, hsa-miR-331-3p, hsa-miR-335-3p, hsa-miR-335-5p, hsa-miR-337-3p, hsa-miR-338-3p, hsa-miR-339-5p, hsa-miR-340-3p, hsa-miR-340-5p,
hsa-miR-345-3p, hsa-miR-34a-3p, hsa-miR-34b-5p, hsa-miR-3609, hsa-miR-3611, hsa-miR-3613-3p, hsa-miR-3614-3p, hsa-miR-3619-3p, hsa-miR-362-3p, hsa-miR-3620-3p, hsa-miR-3622b-5p, hsa-miR-363-5p, hsa-miR-3646, hsa-miR-3652, hsa-miR-3654, hsa-miR-365a-5p, hsa-miR-365b-5p, hsa-miR-3660, hsa-miR-3662, hsa-miR-3663-5p, hsa-miR-3664-3p, hsa-miR-3666, hsa-miR-3667-3p, hsa-miR-367-5p, hsa-miR-3670,
hsa-miR-3677-5p, hsa-miR-3681-3p, hsa-miR-3689a-3p, hsa-miR-3689b-3p, hsa-miR-3689c, hsa-miR-3689d, hsa-miR-369-3p, hsa-miR-3691-5p, hsa-miR-3714, hsa-miR-371a-5p, hsa-miR-371b-5p, hsa-miR-372-3p, hsa-miR-372-5p, hsa-miR-373-3p, hsa-miR-373-5p, hsa-miR-374a-5p, hsa-miR-374b-5p, hsa-miR-375-3p, hsa-miR-377-5p, hsa-miR-378a-3p, hsa-miR-378a-5p, hsa-miR-378b, hsa-miR-378c, hsa-miR-378d, hsa-miR-378e,
hsa-miR-378f, hsa-miR-378h, hsa-miR-378i, hsa-miR-379-3p, hsa-miR-380-3p, hsa-miR-3913-5p, hsa-miR-3921, hsa-miR-3924, hsa-miR-3928-5p, hsa-miR-3929, hsa-miR-3934-3p, hsa-miR-3941, hsa-miR-3942-3p, hsa-miR-3975, hsa-miR-3978, hsa-miR-409-3p, hsa-miR-410-3p, hsa-miR-411-3p, hsa-miR-412-3p, hsa-miR-422a, hsa-miR-424-3p, hsa-miR-424-5p, hsa-miR-4252, hsa-miR-4261, hsa-miR-4266,
hsa-miR-4268, hsa-miR-4270, hsa-miR-4282, hsa-miR-4283, hsa-miR-4286, hsa-miR-4287, hsa-miR-4290, hsa-miR-4293, hsa-miR-4294, hsa-miR-4295, hsa-miR-4297, hsa-miR-4298, hsa-miR-4300, hsa-miR-4306, hsa-miR-4307, hsa-miR-432-3p, hsa-miR-4325, hsa-miR-4422, hsa-miR-4423-5p, hsa-miR-4424, hsa-miR-4430, hsa-miR-4433a-5p, hsa-miR-4433b-3p, hsa-miR-4433b-5p, hsa-miR-4435,
hsa-miR-4439, hsa-miR-4441, hsa-miR-4447, hsa-miR-4448, hsa-miR-4452, hsa-miR-4454, hsa-miR-4455, hsa-miR-4457, hsa-miR-4458, hsa-miR-4470, hsa-miR-4471, hsa-miR-4472, hsa-miR-4473, hsa-miR-4475, hsa-miR-4477b, hsa-miR-4478, hsa-miR-4486, hsa-miR-4488, hsa-miR-4489, hsa-miR-4495, hsa-miR-4496, hsa-miR-449c-5p, hsa-miR-4500, hsa-miR-4502, hsa-miR-4505,
hsa-miR-450a-1-3p, hsa-miR-4510, hsa-miR-4513, hsa-miR-4524a-3p, hsa-miR-4526, hsa-miR-4530, hsa-miR-4534, hsa-miR-4536-5p, hsa-miR-4537, hsa-miR-454-3p, hsa-miR-454-5p, hsa-miR-455-3p, hsa-miR-4633-3p, hsa-miR-4638-3p, hsa-miR-4643, hsa-miR-4644, hsa-miR-4646-3p, hsa-miR-4648, hsa-miR-4649-3p, hsa-miR-4652-5p, hsa-miR-4653-5p, hsa-miR-466, hsa-miR-4668-5p, hsa-miR-4671-3p, hsa-miR-4672,
hsa-miR-4682, hsa-miR-4684-5p, hsa-miR-4685-3p, hsa-miR-4690-3p, hsa-miR-4691-3p, hsa-miR-4695-5p, hsa-miR-4697-5p, hsa-miR-4701-5p, hsa-miR-4707-3p, hsa-miR-4709-3p, hsa-miR-4710, hsa-miR-4714-3p, hsa-miR-4716-3p, hsa-miR-4720-5p, hsa-miR-4722-3p, hsa-miR-4722-5p, hsa-miR-4725-5p, hsa-miR-4728-5p, hsa-miR-4729, hsa-miR-4731-5p, hsa-miR-4735-3p, hsa-miR-4739, hsa-miR-4747-5p, hsa-miR-4755-3p, hsa-miR-4756-5p,
hsa-miR-4757-5p, hsa-miR-4760-3p, hsa-miR-4761-5p, hsa-miR-4763-5p, hsa-miR-4766-5p, hsa-miR-4768-5p, hsa-miR-4769-3p, hsa-miR-4775, hsa-miR-4778-5p, hsa-miR-4779, hsa-miR-4785, hsa-miR-4787-5p, hsa-miR-4789-3p, hsa-miR-4789-5p, hsa-miR-4795-5p, hsa-miR-4797-5p, hsa-miR-4799-5p, hsa-miR-483-3p, hsa-miR-485-5p, hsa-miR-486-3p, hsa-miR-494-3p, hsa-miR-495-3p, hsa-miR-497-5p, hsa-miR-5000-5p, hsa-miR-5002-5p,
hsa-miR-501-5p, hsa-miR-5011-5p, hsa-miR-504-3p, hsa-miR-506-5p, hsa-miR-508-5p, hsa-miR-5089-5p, hsa-miR-510-3p, hsa-miR-511-3p, hsa-miR-512-3p, hsa-miR-513a-5p, hsa-miR-5186, hsa-miR-518b, hsa-miR-518f-3p, hsa-miR-5193, hsa-miR-5194, hsa-miR-5196-5p, hsa-miR-519d-3p, hsa-miR-519d-5p, hsa-miR-520a-3p, hsa-miR-520b-3p, hsa-miR-520c-3p, hsa-miR-520d-3p, hsa-miR-520e-3p, hsa-miR-520f-3p, hsa-miR-520g-3p,
hsa-miR-520h, hsa-miR-526b-3p, hsa-miR-541-5p, hsa-miR-545-5p, hsa-miR-548ac, hsa-miR-548ah-5p, hsa-miR-548an, hsa-miR-548bb-3p, hsa-miR-548c-3p, hsa-miR-548d-3p, hsa-miR-548h-3p, hsa-miR-548s, hsa-miR-548z, hsa-miR-550b-2-5p, hsa-miR-550b-3p, hsa-miR-551b-5p, hsa-miR-5581-5p, hsa-miR-5588-3p, hsa-miR-5589-5p, hsa-miR-5590-3p, hsa-miR-5591-5p, hsa-miR-561-5p, hsa-miR-567, hsa-miR-5683, hsa-miR-5685,
hsa-miR-5688, hsa-miR-5690, hsa-miR-5692a, hsa-miR-5692b, hsa-miR-5692c, hsa-miR-570-3p, hsa-miR-574-5p, hsa-miR-5787, hsa-miR-580-3p, hsa-miR-581, hsa-miR-585-3p, hsa-miR-588, hsa-miR-603, hsa-miR-6073, hsa-miR-6074, hsa-miR-6080, hsa-miR-6083, hsa-miR-6086, hsa-miR-6127, hsa-miR-6129, hsa-miR-6130, hsa-miR-6131, hsa-miR-6133, hsa-miR-6134, hsa-miR-615-3p,
hsa-miR-615-5p, hsa-miR-616-5p, hsa-miR-6165, hsa-miR-619-5p, hsa-miR-621, hsa-miR-625-5p, hsa-miR-627-5p, hsa-miR-636, hsa-miR-640, hsa-miR-642a-3p, hsa-miR-642a-5p, hsa-miR-642b-3p, hsa-miR-642b-5p, hsa-miR-6499-3p, hsa-miR-6500-5p, hsa-miR-6501-5p, hsa-miR-6506-5p, hsa-miR-651-3p, hsa-miR-6510-5p, hsa-miR-6512-3p, hsa-miR-6513-3p, hsa-miR-6513-5p, hsa-miR-6514-3p, hsa-miR-6516-5p, hsa-miR-659-3p,
hsa-miR-663a, hsa-miR-664b-5p, hsa-miR-665, hsa-miR-6715a-3p, hsa-miR-6716-5p, hsa-miR-6719-3p, hsa-miR-6720-5p, hsa-miR-6721-5p, hsa-miR-6726-5p, hsa-miR-6727-3p, hsa-miR-6730-3p, hsa-miR-6731-5p, hsa-miR-6734-5p, hsa-miR-6736-3p, hsa-miR-6738-5p, hsa-miR-6742-5p, hsa-miR-6744-3p, hsa-miR-6744-5p, hsa-miR-6745, hsa-miR-6746-5p, hsa-miR-6747-3p, hsa-miR-6748-3p, hsa-miR-6748-5p, hsa-miR-6750-5p, hsa-miR-6752-3p,
hsa-miR-6754-3p, hsa-miR-6754-5p, hsa-miR-6755-3p, hsa-miR-6756-5p, hsa-miR-6758-3p, hsa-miR-6761-5p, hsa-miR-6764-5p, hsa-miR-6766-5p, hsa-miR-6770-5p, hsa-miR-6771-3p, hsa-miR-6771-5p, hsa-miR-6772-3p, hsa-miR-6778-3p, hsa-miR-6779-5p, hsa-miR-6780a-5p, hsa-miR-6782-3p, hsa-miR-6783-5p, hsa-miR-6785-5p, hsa-miR-6787-3p, hsa-miR-6787-5p, hsa-miR-6788-5p, hsa-miR-6790-3p, hsa-miR-6791-3p, hsa-miR-6794-5p, hsa-miR-6795-3p,
hsa-miR-6796-5p, hsa-miR-6798-5p, hsa-miR-6799-5p, hsa-miR-6800-5p, hsa-miR-6801-3p, hsa-miR-6802-5p, hsa-miR-6804-3p, hsa-miR-6805-5p, hsa-miR-6806-3p, hsa-miR-6807-5p, hsa-miR-6808-5p, hsa-miR-6809-5p, hsa-miR-6810-3p, hsa-miR-6810-5p, hsa-miR-6813-3p, hsa-miR-6817-3p, hsa-miR-6817-5p, hsa-miR-6818-5p, hsa-miR-6821-3p, hsa-miR-6822-3p, hsa-miR-6822-5p, hsa-miR-6824-5p, hsa-miR-6826-3p, hsa-miR-6827-3p, hsa-miR-6828-5p,
hsa-miR-6829-3p, hsa-miR-6829-5p, hsa-miR-6830-5p, hsa-miR-6833-3p, hsa-miR-6834-5p, hsa-miR-6835-3p, hsa-miR-6837-3p, hsa-miR-6838-5p, hsa-miR-6840-3p, hsa-miR-6843-3p, hsa-miR-6846-5p, hsa-miR-6848-3p, hsa-miR-6848-5p, hsa-miR-6849-3p, hsa-miR-6851-5p, hsa-miR-6854-5p, hsa-miR-6855-3p, hsa-miR-6857-3p, hsa-miR-6864-5p, hsa-miR-6867-5p, hsa-miR-6873-3p, hsa-miR-6875-5p, hsa-miR-6878-3p, hsa-miR-6880-5p, hsa-miR-6881-3p,
hsa-miR-6882-3p, hsa-miR-6883-3p, hsa-miR-6883-5p, hsa-miR-6884-5p, hsa-miR-6886-3p, hsa-miR-6887-3p, hsa-miR-6888-5p, hsa-miR-6892-3p, hsa-miR-6892-5p, hsa-miR-6893-5p, hsa-miR-6894-3p, hsa-miR-6895-3p, hsa-miR-7-5p, hsa-miR-7106-5p, hsa-miR-7110-3p, hsa-miR-7113-5p, hsa-miR-7152-3p, hsa-miR-7158-3p, hsa-miR-7160-5p, hsa-miR-744-3p, hsa-miR-7515, hsa-miR-759, hsa-miR-765, hsa-miR-766-3p, hsa-miR-7847-3p,
hsa-miR-7852-3p, hsa-miR-7855-5p, hsa-miR-7856-5p, hsa-miR-7977, hsa-miR-8059, hsa-miR-8062, hsa-miR-8065, hsa-miR-8066, hsa-miR-8069, hsa-miR-8079, hsa-miR-8085, hsa-miR-8485, hsa-miR-873-5p, hsa-miR-875-3p, hsa-miR-877-3p, hsa-miR-887-5p, hsa-miR-890, hsa-miR-920, hsa-miR-921, hsa-miR-924, hsa-miR-92a-2-5p, hsa-miR-92a-3p, hsa-miR-92b-3p, hsa-miR-93-5p, hsa-miR-938,
hsa-miR-939-5p, hsa-miR-940, hsa-miR-942-5p, hsa-miR-95-5p, hsa-miR-9500, hsa-miR-98-3p, hsa-miR-98-5p

microRNA set: establishment of endothelial barrier (GO:0061028)
